Organism: Homo sapiens
Source: Harmonizome dataset GeneRIF Biological Term Annotations
Set type: biological term
Association: gene-biological term associations from literature-supported statements describing functions of genes
Measurement: association by literature curation

Genes (17):
MEFV, SLPI, CFTR, IL17A, HLA-DQA1, RARG, DEFB4A, JUN, WFDC2, CAMP, IL22, CLEC7A, VDR, S100A12, TLR5, HLA-DQB1, FOXP3

Gene set: microbiota
